Relations of Homo sapiens INPP4A in MSigDB transcription factor motif sets, through Pathway Commons

INPP4A has its expression controlled by ATF2; CEBPA; DDIT3; FOXO4; HLF; LEF1; MEF2A; NFIL3; PAX4; POU2F1; SP1; SREBF1.